ZNF747 (zinc finger protein 747)
Homo sapiens, ChEA3 tissue library, cervix

Content: genes co-expressed with the factor in samples of this tissue

Co-expressed genes (300):
SPATA17, EFCAB11, LRRC36, SLC3A1, MRPS17P1, BTBD9, DOCK8, CD47, IL5RA, KCNJ3, GABBR2, UBTFL9, PEAK3, SDC3, CRX, DISP2, FBXO48, GPR85, TRMT9B, PDGFA, EYA1, ARID3A, RP11-113I24.1, C16orf54, BCDIN3D,
HIF3A, SLC11A1, FLT3LG, TNFSF15, RP11-38O23.4, YWHAQP5, RHOH, VNN2, RASGRP3, SCYL3, CCR4, ZNF414, TSLIG1, MS4A2, CHST5, ZNF567, SNRNP35, LIN28A, KCNMB1, CYB5A, PHACTR1, FFAR2, PLEKHA3, RPS6KA6, ZBTB3,
LRRC74B, KCNJ15, DPPA4, RP11-217O12.1, SYT14, AP006285.1, AP006285.2, RBFOX3, CRB1, NT5DC3, FPR2, SCARF1, RP11-43P5.1, ZNF506, SLC29A4, TNFSF13B, DNMT3A, CCR6, RSKR, LILRA5, RP11-339B9.1, CSF2RA, VRK3, TBCCD1, LILRA6,
AICDA, AC010287.1, PTGIR, DCUN1D3, ZNF844, RP11-354K4.1, KLRB1, DUSP28, TNFRSF9, EFCAB12, RPS20P22, GCNT4, GRM3, PCDH9, SERF1A, RIPOR2, ZNF490, GPR65, AARD, LY9, OSM, ATG10, CMB9-22P13.1, CPPED1, AGBL2,
LIPH, MARVELD2, PARD6B, CTSW, FCAR, RAD51C, LCMT2, ZNF268, ZNF397, KLLN, SENP2, RP11-503N18.5, SLC24A4, DAPK2, ZNF688, NMNAT1, CSF3R, HS3ST3B1, CLEC7A, RPLP0P2, NANOG, GCA, CABYR, ALOX5AP, SH2D3A,
SOX11, PLIN5, RP11-44M6.3, IRAG2, ACSL6, GMFG, NPFFR1, MORN3, ITIH5, ENTPD1, APBB1IP, MEFV, TMBIM4, GPR82, RRN3P3, ZBTB8B, CSF2RB, PLEK, RP11-570L14.1, MAS1, ERCC4, RBPJ, RP11-771F20.1, RPS27L, NKAP,
MGC2752, NAMPTP1, MNDA, RP11-347C12.3, HEPACAM, LRG1, ST8SIA4, EVI2B, RP11-93O17.2, SHOX, TMEM105, ITGAX, IMMP1L, ZNF713, GCNT3, TBXAS1, MARVELD3, TMEM130, MYO9A, RPL21P135, CAMK2B, PTPRC, RGS2, LINC03042, SAG,
ZPR1, CASP4, PLAUR, ACVR2A, SLC7A7, KCNJ2, CFAP20DC, FPR1, CORIN, TIPE3, ADGRE3, TAGAP, LCP2, SELL, DACT3, PRKCB, GPR157, SLC16A10, LAIR1, CTD-2245F17.3, RHOXF2B, RSRC1, FRMPD1, WNT3, AC006022.4,
AC007253.1, AC090625.1, AC093787.1, GRPEL2P3, HLFP1, OR11K2P, RBMY2AP, RBMY2CP, RBMY2DP, RBMY2NP, RP11-10F11.3, RP11-273P3.1, RP11-529I21.2, RPL30P16, SERF1AP1, TRMT112P5, TIMM50, PILRA, RPGRIP1, AC005255.5, OR10D5P, CADM1, CCNB3P1, OR2T5, DNAI7,
MR1, FCRL2, ZNF665, AC005008.3, OR7A11P, OR7A18P, OR8K5, RP1-139G21.4, RP11-208C17.4, RP11-266I3.7, RP11-428G5.6, RP11-74M13.3, RP11-983G14.2, RPL30P1, RP11-925D8.3, CD53, CTC-479C5.12, AQP9, AARS1P1, ABC12-47043100G14.2, ABC9-43961700F1.1, ABCB10P1, ABHD17AP8, AC002127.2, AC004386.3,
AC004866.1, AC005042.1, AC005176.3, AC005357.1, AC005626.3, AC006070.12, AC006133.3, AC006133.7, AC006328.1, AC006335.10, AC006335.6, AC006366.3, AC006390.4, AC006445.1, AC006499.9, AC006987.5, AC006989.2, AC007115.3, AC007274.2, AC007274.5, AC007322.1, AC007322.3, AC007322.5, AC007322.7, AC007742.3,
AC007967.3, AC007967.4, AC008173.1, AC008622.1, AC008641.1, AC008746.10, AC008984.5, AC009121.1, AC009161.1, AC009237.13, LINC03052, AC009237.4, AC009237.5, AC009237.6, AC009491.1, AC009491.2, AC009494.3, AC009892.2, AC009892.5, AC009892.9, AC009947.2, AC009965.1, AC010086.5, AC010141.1, AC010141.4
